# Chronic Disease

Organism: Homo sapiens
Source: Rat Genome Database disease ontology annotations
Evidence codes: EXP inferred from experiment

Diseases which have one or more of the following characteristics: they are permanent, leave residual disability, are caused by nonreversible pathological alteration, require special training of the patient for rehabilitation, or may be expected to require a long period of supervision, observation, or care. (Dictionary of Health Services Management, 2d ed)

Genes annotated directly (1):
- ABCB4 (ATP binding cassette subfamily B member 4): EXP from CTD PMID:29808285

Identifier: DOID:9000144
Synonyms: Chronically Ill; Chronic Diseases; Chronic Illness; Chronic Illnesses
Parent terms: is a Disease Attributes
